# E2f3 (E2F transcription factor 3)

Organism: Mus musculus
Source: TFLink, small-scale evidence

Targets (7):
- Cdkn2a (cyclin dependent kinase inhibitor 2A): chromatin immunoprecipitation assay, inferred by curator [GTRD, TRRUST]; PMID 16869767, 29087512, 27924024
- Ddb2 (damage specific DNA binding protein 2): chromatin immunoprecipitation assay, inferred by curator [GTRD, TRRUST]; PMID 29087512, 27924024, 17173070
- Fgf2 (fibroblast growth factor 2): inferred by curator [TRRUST]; PMID 29087512, 19564414
- Igf2 (insulin-like growth factor 2): chromatin immunoprecipitation assay, inferred by curator [GTRD, TRRUST]; PMID 29087512, 27924024, 23530192
- Mycn (Mycn proto-oncogene, bHLH transcription factor): chromatin immunoprecipitation assay, inferred by curator [GTRD, TRRUST]; PMID 16931907, 29087512, 27924024
- Pmp2 (peripheral myelin protein 2): inferred by curator [TRRUST]; PMID 29087512, 23530192
- Tfe3 (transcription factor E3): inferred by curator [TRRUST]; PMID 29087512, 12748276
